# T-tubule organization

Organism: Bos taurus
Source: Gene Ontology annotations
Aspect: biological process
Evidence codes: IBA biological aspect of ancestor

A process that is carried out at the cellular level that results in the assembly, arrangement of constituent parts, or disassembly of the T-tubule. A T-tubule is an invagination of the plasma membrane of a muscle cell that extends inward from the cell surface around each myofibril.

Genes annotated directly (3):
- MYOF (myoferlin): involved in, IBA
- FER1L5 (fer-1 like family member 5): involved in, IBA
- DYSF (dysferlin): involved in, IBA

Identifier: GO:0033292
Synonyms: T-tubule organisation; transverse tubule organization
Parent terms: is a membrane organization; part of plasma membrane organization; part of muscle cell development
